Breast_Fournier06_60genes_2D_versus_3D_cellCulture
Homo sapiens, GeneSigDB

Table 1 (supplemental material). List of all 60 3D differential genes on Affymetrix HG-U133A Added header

Tissue: Breast
Study organism: Human
Platform: affy_U133A
Source paper: PMID 16849555, Fournier60GeneList1

Genes (60):
- PPL (periplakin)
- SERPINE2 (serpin family E member 2)
- CEP57 (centrosomal protein 57)
- LRP8 (LDL receptor related protein 8)
- MACROD1 (mono-ADP ribosylhydrolase 1)
- AURKA (aurora kinase A)
- RP11-111F16.2
- TNFRSF6B (TNF receptor superfamily member 6b)
- NCAPG (non-SMC condensin I complex subunit G)
- SOX4 (SRY-box transcription factor 4)
- CAPRIN2 (caprin family member 2)
- EGR1 (early growth response 1)
- DCAF10 (DDB1 and CUL4 associated factor 10)
- SLC20A1 (solute carrier family 20 member 1)
- RRM2 (ribonucleotide reductase regulatory subunit M2)
- AMIGO2 (adhesion molecule with Ig like domain 2)
- EPHA2 (EPH receptor A2)
- SNORA48 (small nucleolar RNA, H/ACA box 48)
- CRYAB (crystallin alpha B)
- TUBG1 (tubulin gamma 1)
- BBOX1 (gamma-butyrobetaine hydroxylase 1)
- FOXM1 (forkhead box M1)
- ODC1 (ornithine decarboxylase 1)
- MPRIP (myosin phosphatase Rho interacting protein)
- ZWILCH (zwilch kinetochore protein)
- TCF4 (transcription factor 4)
- DUSP4 (dual specificity phosphatase 4)
- RAB40B (RAB40B, member RAS oncogene family)
- BNIP3L (BCL2 interacting protein 3 like)
- THBS1 (thrombospondin 1)
- APOE (apolipoprotein E)
- DSG3 (desmoglein 3)
- KRT10 (keratin 10)
- FGFBP1 (fibroblast growth factor binding protein 1)
- MAFB (MAF bZIP transcription factor B)
- ZNF277 (zinc finger protein 277)
- LEPR (leptin receptor)
- SPTSSA (serine palmitoyltransferase small subunit A)
- FKBP1B (FKBP prolyl isomerase 1B)
- VRK1 (VRK serine/threonine kinase 1)
- CKS2 (CDC28 protein kinase regulatory subunit 2)
- PHLDA1 (pleckstrin homology like domain family A member 1)
- SEPTIN10 (septin 10)
- PID1 (phosphotyrosine interaction domain containing 1)
- SERPINA3 (serpin family A member 3)
- ASPM (assembly factor for spindle microtubules)
- GSN (gelsolin)
- CEP55 (centrosomal protein 55)
- EFEMP1 (EGF-like fibulin extracellular matrix protein 1)
- SRCAP (Snf2 related CREBBP activator protein)
- CDKN3 (cyclin dependent kinase inhibitor 3)
- ACTB (actin beta)
- SRD5A1 (steroid 5 alpha-reductase 1)
- TRIP13 (thyroid hormone receptor interactor 13)
- FOSL2 (FOS like 2, AP-1 transcription factor subunit)
- IGFBP2 (insulin like growth factor binding protein 2)
- GOLPH3L (golgi phosphoprotein 3 like)
- GPNMB (glycoprotein nmb)
- ACTN1 (actinin alpha 1)
- SUCLG2 (succinate-CoA ligase GDP-forming subunit beta)
